Yellow fever virus strain Ghana/Asibi/1927: curated Gene Ontology annotations
Source: UniProt-GOA
Evidence codes: ISS sequence or structural similarity

extracellular region (cellular component, GO:0005576)
- Q6DV88 (Genome polyprotein): located in, ISS

host cell cytoplasm (cellular component, GO:0030430)
- Q6DV88: located in, ISS

host cell endoplasmic reticulum membrane (cellular component, GO:0044167)
- Q6DV88: located in, ISS

host cell nucleus (cellular component, GO:0042025)
- Q6DV88: located in, ISS

virion membrane (cellular component, GO:0055036)
- Q6DV88: located in, ISS
